Organism: Homo sapiens
Source: GenCC gene-disease validity submissions

Genes (1):
- CAMLG (calcium modulating ligand): limited (autosomal recessive, Ambry Genetics); limited (autosomal recessive, ClinGen) PMID:12919676 PMID:24392163

Disease: congenital disorder of glycosylation, type IIz
Identifier: MONDO:0859357
